Phenotype: Usib neuron
Species: Drosophila melanogaster
Database: FlyBase phenotype annotations (phenotypic class, or the anatomical structure affected)
Description: Notch OFF sibling neuron to a U neuron (MN-DO1, -DA2, -DO2, -DA3 and -LL1) deriving from a ganglion mother cell from the neuroblast 7-1 during embryogenesis (Seroka et al., 2020). Differentiation from the ganglion mother cell initially produces eve (FBgn0000606) positive cells. Whereas the U neurons (MN-DO1, -DA2, -DO2, -DA3 and -LL1) remain eve positive, the Usib cell rapidly downregulates eve.
Identifier: FBbt:00001568
Parent terms: is a NB7-1 Notch OFF hemilineage primary neuron

Genes whose perturbation gives this phenotype (5):
- Delta (delta): Delta<X> (germline clone) PMID:10545245; Delta<M2> (germline clone) PMID:10545245; Delta<3> PMID:9550718
- mam (mastermind): mam<10> PMID:9550718
- numb (numb): numb<3> PMID:9550718; numb<4> PMID:9550718; numb<1> PMID:9550718; 3 more
- spdo (sanpodo): spdo<G104> PMID:9550718
- Su(H) (Suppressor of Hairless): Su(H)<8> (germline clone) PMID:10545245
